microRNA: mmu-miR-200b-5p
Species: Mus musculus
Database: DIANA-TarBase v9

Targets supported by HITS-CLIP (2):
- Zswim6 (zinc finger SWIM-type containing 6)
- Npepps (aminopeptidase puromycin sensitive)

Targets supported by Luciferase Reporter Assay, qPCR (2):
Zeb1, Zeb2

Targets supported by Western Blot (1):
Tgfb1
